Organism: Homo sapiens
Source: Harmonizome dataset Pathway Commons Protein-Protein Interactions
Set type: interacting protein
Association: protein-protein associations from low-throughput or high-throughput protein-protein interaction data
Measurement: association by data aggregation

Genes (110):
- A2M (alpha-2-macroglobulin)
- ACP2 (acid phosphatase 2, lysosomal)
- ADGRE5 (adhesion G protein-coupled receptor E5)
- ADNP (activity dependent neuroprotector homeobox)
- APMAP (adipocyte plasma membrane associated protein)
- ASAH1 (N-acylsphingosine amidohydrolase 1)
- ATP1B3 (ATPase Na+/K+ transporting subunit beta 3)
- ATP6AP1 (ATPase H+ transporting accessory protein 1)
- BSG (basigin (Ok blood group))
- BTD (biotinidase)
- BTN2A1 (butyrophilin subfamily 2 member A1)
- CD109 (CD109 molecule)
- CD276 (CD276 molecule)
- CD36 (CD36 molecule (CD36 blood group))
- CD44 (CD44 molecule (IN blood group))
- CLN5 (CLN5 lysosomal BMP synthase)
- CLPTM1 (CLPTM1 regulator of GABA type A receptor forward trafficking)
- CLU (clusterin)
- COL5A1 (collagen type V alpha 1 chain)
- COLGALT1 (collagen beta(1-O)galactosyltransferase 1)
- CRTAP (cartilage associated protein)
- CSTB (cystatin B)
- CTSD (cathepsin D)
- DNASE2 (deoxyribonuclease 2, lysosomal)
- DSG1 (desmoglein 1)
- ECE1 (endothelin converting enzyme 1)
- EMC1 (ER membrane protein complex subunit 1)
- ERO1A (endoplasmic reticulum oxidoreductase 1 alpha)
- EYS (EGF-like photoreceptor maintenance factor)
- FBN1 (fibrillin 1)
- FBXO6 (F-box protein 6)
- FKBP10 (FKBP prolyl isomerase 10)
- FKBP9 (FKBP prolyl isomerase 9)
- FOLR1 (folate receptor alpha)
- GAA (alpha glucosidase)
- GBA1 (glucosylceramidase beta 1)
- GLMP (glycosylated lysosomal membrane protein)
- GNS (glucosamine (N-acetyl)-6-sulfatase)
- GUSB (glucuronidase beta)
- HEXA (hexosaminidase subunit alpha)
- HSPA13 (heat shock protein family A (Hsp70) member 13)
- HYOU1 (hypoxia up-regulated 1)
- IGF2R (insulin like growth factor 2 receptor)
- ITGA3 (integrin subunit alpha 3)
- ITGA5 (integrin subunit alpha 5)
- ITGAV (integrin subunit alpha V)
- ITGB1 (integrin subunit beta 1)
- L1CAM (L1 cell adhesion molecule)
- LAMA5 (laminin subunit alpha 5)
- LAMC1 (laminin subunit gamma 1)
- LAMP1 (lysosome associated membrane protein 1)
- LAMP2 (lysosome associated membrane protein 2)
- LGALS3BP (galectin 3 binding protein)
- LNPEP (leucyl and cystinyl aminopeptidase)
- M6PR (mannose-6-phosphate receptor, cation dependent)
- MAN2B1 (mannosidase alpha class 2B member 1)
- MARCKS (myristoylated alanine rich protein kinase C substrate)
- MYCBP (MYC binding protein)
- NCEH1 (neutral cholesterol ester hydrolase 1)
- NCSTN (nicastrin)
- NOMO1 (NODAL modulator 1)
- NPC1 (NPC intracellular cholesterol transporter 1)
- NUP210 (nucleoporin 210)
- P3H1 (prolyl 3-hydroxylase 1)
- P4HA1 (prolyl 4-hydroxylase subunit alpha 1)
- P4HTM (prolyl 4-hydroxylase, transmembrane)
- PCYOX1 (prenylcysteine oxidase 1)
- PIGR (polymeric immunoglobulin receptor)
- PIGS (phosphatidylinositol glycan anchor biosynthesis class S)
- PIGT (phosphatidylinositol glycan anchor biosynthesis class T)
- PLA2G15 (phospholipase A2 group XV)
- PLCG1 (phospholipase C gamma 1)
- PLOD1 (procollagen-lysine,2-oxoglutarate 5-dioxygenase 1)
- PLOD2 (procollagen-lysine,2-oxoglutarate 5-dioxygenase 2)
- PLOD3 (procollagen-lysine,2-oxoglutarate 5-dioxygenase 3)
- PLXNB2 (plexin B2)
- PODXL2 (podocalyxin like 2)
- POFUT4 (protein O-fucosyltransferase 4)
- PPT1 (palmitoyl-protein thioesterase 1)
- PSAP (prosaposin)
- RIC8A (RIC8 guanine nucleotide exchange factor A)
- SARNP (SAP domain containing ribonucleoprotein)
- SCARB1 (scavenger receptor class B member 1)
- SCARB2 (scavenger receptor class B member 2)
- SEL1L (SEL1L adaptor subunit of SYVN1 ubiquitin ligase)
- SELENBP1 (selenium binding protein 1)
- SERPINA1 (serpin family A member 1)
- SETD3 (SET domain containing 3, actin N3(tau)-histidine methyltransferase)
- SGSH (N-sulfoglucosamine sulfohydrolase)
- SIAE (sialic acid acetylesterase)
- SKIC8 (SKI8 subunit of superkiller complex)
- SLC3A2 (solute carrier family 3 member 2)
- SSR1 (signal sequence receptor subunit 1)
- STOM (stomatin)
- STT3A (STT3 oligosaccharyltransferase complex catalytic subunit A)
- STT3B (STT3 oligosaccharyltransferase complex catalytic subunit B)
- SUMF1 (sulfatase modifying factor 1)
- SUN2 (Sad1 and UNC84 domain containing 2)
- TFRC (transferrin receptor)
- TMX3 (thioredoxin related transmembrane protein 3)
- TPBG (trophoblast glycoprotein)
- TPP1 (tripeptidyl peptidase 1)
- TREML2 (triggering receptor expressed on myeloid cells like 2)
- TSPEAR (thrombospondin type laminin G domain and EAR repeats)
- TUBB (tubulin beta class I)
- TUBB4A (tubulin beta 4A class IVa)
- TXNDC15 (thioredoxin domain containing 15)
- UBC (ubiquitin C)
- VPS37C (VPS37C subunit of ESCRT-I)
- XRN1 (5'-3' exoribonuclease 1)

Set: DPP7
dipeptidyl-peptidase 7. The protein encoded by this gene is a post-proline cleaving aminopeptidase expressed in quiescent lymphocytes. The resting lymphocytes are maintained through suppression of apoptosis, a state which is disrupted by inhibition of this novel serine protease. The enzyme has strong sequence homology with prolylcarboxypeptidase and is active at both acidic and neutral pH. [provided by RefSeq, Jul 2008] (NCBI Entrez Gene Database, 29952)
Link: http://www.ncbi.nlm.nih.gov/gene/29952
